female urethra
Homo sapiens, Harmonizome dataset TISSUES Text-mining Tissue Protein Expression Evidence Scores

The tube through which urine leaves the body. It empties urine from the bladder. (BRENDA Tissue and Enzyme Source Ontology, BTO_0004088)

Set type: tissue
Association: protein-tissue associations from automated text-mining of biomedical literature
Measurement: association by text-mining

Genes (22):
KLK3, ACP3, CHGA, UPK3A, EHMT1, HMOX2, ENO2, KRT7, SIRPA, NOTCH2NLA, NOTCH2, DLK1, AR, SLC18A3, AFP, PER1, ZNF135, G6PC1, PAX2, KRT20, IFNB1, CALCA
